fetal membrane
Homo sapiens, TISSUES (Jensen lab), knowledge channel; confidence from 1 to 5

Any membrane that functions for the protection or nourishment of respiration or excretion of a developing fetus.

Identifier: BTO:0000473
Parent terms: part of fetus
Child terms with annotated genes: amniochorion (1); amnion (2)
Aspect: BrendaTissueOBO

Genes annotated directly (3):
- COL5A1 (collagen type V alpha 1 chain): confidence 4, UniProtKB-RC
- DMD (dystrophin): confidence 4, UniProtKB-RC
- NPM1 (nucleophosmin 1): confidence 4, UniProtKB-RC
